Organism: Rattus norvegicus
Source: DrugCentral

Targets (7):
- Adra1a (adrenoceptor alpha 1A): pIC50 7.64; gpcr
- Drd2 (dopamine receptor D2): pKd 9.52; gpcr
- Htr1b (5-hydroxytryptamine receptor 1B): pKi 8.338; gpcr
- Htr1a (5-hydroxytryptamine receptor 1A): pIC50 9.33; gpcr
- Adra1b (adrenoceptor alpha 1B): pKi 7.174; gpcr
- Htr7 (5-hydroxytryptamine receptor 7): agonist; pKi 9.3; gpcr
- Htr6 (5-hydroxytryptamine receptor 6): agonist; pKi 8.3; gpcr

Compound: lisuride
